Organism: Homo sapiens
Source: miEAA, GO Annotations indirect mature

microRNAs (36):
hsa-miR-7977, hsa-miR-4695-5p, hsa-miR-3689a-3p, hsa-miR-4649-3p, hsa-miR-665, hsa-miR-3689b-3p, hsa-miR-6078, hsa-miR-661, hsa-miR-1827, hsa-miR-3192-5p, hsa-miR-940, hsa-miR-512-5p, hsa-miR-7106-5p, hsa-miR-6785-5p, hsa-miR-5690, hsa-miR-3689c, hsa-miR-6780a-5p, hsa-miR-6779-5p, hsa-miR-4768-3p, hsa-miR-4722-5p, hsa-miR-3929, hsa-miR-510-5p, hsa-miR-30b-3p, hsa-miR-6808-5p, hsa-miR-485-5p,
hsa-miR-4728-5p, hsa-miR-6884-5p, hsa-miR-3664-3p, hsa-miR-4433a-3p, hsa-miR-6883-5p, hsa-miR-1273h-5p, hsa-miR-6893-5p, hsa-miR-4478, hsa-miR-6799-5p, hsa-miR-149-3p, hsa-miR-7160-5p

microRNA set: regulation of JUN kinase activity (GO:0043506)
